Compound: RUFLOXACIN
Species: Homo sapiens
Database: Probes & Drugs

Targets (10):
- KDM4E (lysine demethylase 4E): biochemical pActivity 4.53
- AR (androgen receptor): biochemical pActivity 5.12
- HSD17B10 (hydroxysteroid 17-beta dehydrogenase 10): biochemical pActivity 4.5
- ADRA2B (adrenoceptor alpha 2B): biochemical pActivity 5.01
- MAPK1 (mitogen-activated protein kinase 1): biochemical pActivity 5.2
- HPGD (15-hydroxyprostaglandin dehydrogenase): biochemical pActivity 4.65
- ALDH1A1 (aldehyde dehydrogenase 1 family member A1): biochemical pActivity 4.45
- GYRA: inhibitor
- IMPA1 (inositol monophosphatase 1): biochemical pActivity 4.78
- AMPC: biochemical pActivity 5.9
